# translational elongation

Organism: Drosophila melanogaster
Source: Gene Ontology annotations
Aspect: biological process
Evidence codes: IBA biological aspect of ancestor; IEA electronic annotation; ISS sequence or structural similarity

The successive addition of amino acid residues to a nascent polypeptide chain during protein biosynthesis.

Genes annotated directly (12):
- eEF1delta (eukaryotic translation elongation factor 1 delta): involved in, IEA; IBA; ISS PMID:10908586
- Dgp-1 (Dgp-1): involved in, IBA
- eEF1alpha1 (eukaryotic translation elongation factor 1 alpha 1): involved in, IEA; IBA
- CG4849 (uncharacterized protein): involved in, ISS PMID:10908586
- mEFTu1 (mitochondrial translation elongation factor Tu 1): involved in, IEA; ISS
- mEFTu2 (mitochondrial translation elongation factor Tu 2): involved in, ISS
- eEF1beta (eukaryotic translation elongation factor 1 beta): involved in, IEA; IBA; ISS PMID:10908586
- CG2017 (uncharacterized protein): involved in, IBA
- eEF2 (eukaryotic translation elongation factor 2): involved in, IBA; ISS PMID:10908586
- eEF1alpha2 (eukaryotic translation elongation factor 1 alpha 2): involved in, IEA; IBA; ISS PMID:10908586
- eEF5 (eukaryotic translation elongation factor 5): involved in, IEA; IBA
- eEF1gamma (eukaryotic translation elongation factor 1 gamma): involved in, IEA; IBA; ISS PMID:10908586

Genes annotated directly: involved in, IEA (4):
mEFG1, RpLP1, RpLP2, mEFTs

Complexes and other annotated entities (1):
- DSIF transcription elongation complex: involved in, IEA

Further genes annotated to more specific terms (18):
- CG11414 (uncharacterized protein)
- CG11710 (uncharacterized protein)
- CG13344 (uncharacterized protein)
- CG30100 (uncharacterized protein)
- CG3909 (uncharacterized protein)
- CG4884 (uncharacterized protein)
- CG6094 (uncharacterized protein)
- Clbn (Caliban)
- eEFSec (eukaryotic translation elongation factor, selenocysteine-specific)
- GAPsec (GTPase activating protein, SECIS-dependent read-through)
- HBS1 (HBS1)
- Ltn1 (Listerin E3 ubiquitin protein ligase 1)
- mRpL44 (mitochondrial ribosomal protein L44)
- pelo (pelota)
- Rack1 (Receptor of activated protein kinase C 1)
- Saysd1 (SAYSVFN motif domain containing 1)
- Sbp2 (SECIS-binding protein 2)
- SecS (Sec synthetase)

Identifier: GO:0006414
Synonyms: translation elongation
Parent terms: is a macromolecule biosynthetic process; part of translation
Child terms with annotated genes: cytoplasmic translational elongation (14); translational readthrough (4); mitochondrial translational elongation (7)
